Organism: Homo sapiens
Source: DSigDB
Evidence: text mining of abstracts

Genes named with it (2):
- GALC (galactosylceramidase): PMID 23523865, 21734286, 23821426, 23404611, 22704480, 23809254
- PTPRH (protein tyrosine phosphatase receptor type H): PMID 24184515, 23446636, 23446636, 23446636, 23446636, 23446636

Compound: PSYCHOSINE
